Organism: Homo sapiens
Source: Harmonizome dataset CTD Gene-Disease Associations
Set type: disease
Association: gene-disease associations by manual literature curation
Measurement: association by literature curation

Genes (10):
PRL, DRD2, CYP2D6, HTR2C, KCNH2, CYP3A4, DRD1, SLC22A2, BDNF, ABCB1

Gene set: Galactorrhea
Spontaneous flow of milk from the breast, unassociated with childbirth or nursing. (Human Phenotype Ontology, HP_0100829)
Link: http://ctdbase.org/detail.go?type=disease&acc=MESH:D005687
